Organism: Rattus norvegicus
Source: miEAA, GO Annotations indirect mature

microRNAs (3):
rno-miR-214-3p, rno-miR-223-3p, rno-miR-494-3p

microRNA set: sodium ion binding (GO:0031402)
